microRNA set: GO0003357 noradrenergic neuron differentiation
Species: Homo sapiens
Database: miEAA, miRWalk GO mature

microRNAs (18):
- hsa-miR-148b-3p
- hsa-miR-151a-5p
- hsa-miR-129-2-3p
- hsa-miR-191-5p
- hsa-miR-181a-5p
- hsa-miR-128-3p
- hsa-miR-339-5p
- hsa-miR-30c-5p
- hsa-miR-340-5p
- hsa-miR-1-3p
- hsa-miR-204-5p
- hsa-miR-17-5p
- hsa-miR-122-5p
- hsa-miR-98-5p
- hsa-miR-129-5p
- hsa-miR-138-5p
- hsa-miR-335-5p
- hsa-miR-30b-5p
